Disease: phenylketonuria
Species: Homo sapiens
Database: GenCC gene-disease validity submissions
Identifier: MONDO:0009861

Genes (1):
- PAH (phenylalanine hydroxylase): definitive (autosomal recessive, ClinGen) PMID:2246858 PMID:2574002; strong (autosomal recessive, Labcorp Genetics (formerly Invitae)) PMID:1301187 PMID:9119379; definitive (autosomal recessive, Myriad Women's Health); definitive (autosomal recessive, G2P) PMID:1301193 PMID:1301200; 1 more
